Transcription factor: ZNF529 (zinc finger protein 529)
Species: Homo sapiens
Database: ChEA3, Enrichr query co-occurrence library
Content: the 300 genes that most often appear with the factor in gene lists submitted for enrichment analysis

Co-occurring genes (299):
NCOA3, EGR1, ZNF260, ZNF84, ZNF83, ZNF567, ZNF566, ZNF382, LRIG1, ZNF493, BHLHE40, ZNF420, PDPK1, HOOK2, ZNF571, JMY, ZNF585A, PMAIP1, TXNIP, ZSCAN18, RORA, ZNF461, ZNF331, ZNF569, LCOR,
ZNF91, ZNF568, ZFP30, ZNF345, HOOK1, ABCA1, KLHL24, ZNF302, FEM1C, ZNF585B, ZNF875, FAM117B, POLR1B, PRNP, PXDN, ZNF829, COLEC11, PLEKHA1, ZNF10, ZNF570, GNPDA1, ZFP82, MDM2, CHD6, BIRC3,
PLAG1, BCL11A, ABCB1, ZNF573, KLF12, ZNF615, ZNF107, ZNF850, ZBTB10, DMTF1, POLR1G, ZNF606, ZFP14, NKTR, SOX4, PKN1, ZNF548, ZBTB20, SMIM29, ZNF772, ZNF320, ZNF43, ZNF607, AKT3, ARID5B,
ZEB1, ZNF431, ZNF528, ZNF426, NFIB, ZNF160, ZNF708, OGT, CREBRF, MBNL1, ADM, MEF2C, VCAN, TCF7L2, ZNF12, ZNF419, MELTF, IL6ST, ZNF264, CCND2, RHOB, GLS2, UBN2, DLEC1, ZNF550,
CDKN1A, CREBZF, ZNF227, ZNF266, HECA, PHF3, CCNT2, ZNF614, DDIT4, ZNF256, SCAI, CDK6, FGFR1, CLK4, ZNF793, FZD9, ID4, NREP, ZNF682, ZC3H6, SMG1, FADS1, LPP, DUSP12, ZNF776,
JMJD1C, TP53INP1, ZNF701, ZNF577, ZNF429, SERPINB8, EPRS1, PLXDC2, ASNS, RNF144A, MYLIP, EPHA4, MDM4, VAMP4, AAK1, NRIP3, SP4, OGA, ZNF667, ZNF506, CISD2, NEMP1, FOXN2, PLCB1, TAF1D,
ATM, AURKB, LUC7L3, ABLIM1, ZNF451, SGK3, ZMAT3, PTBP2, PGM2L1, ZNF711, ZNF551, ZNF680, HNRNPU, TTC14, FOXO3, HDAC9, ANKRD12, ZNF559, ZNF33B, ZNF254, ITM2C, ETS1, BTG1, ZNF605, ZC3H12C,
CTDSP2, NBEA, PRKACB, LDLR, SLC38A2, ZNF33A, ZNF234, ZNF544, PLPPR3, IRF2BP2, ZNF329, ZNF136, PTP4A1, ZNF700, NMT2, RSBN1, CHD9, B3GNT2, BRWD1, ZNF248, ZNF268, ZNF350, ZNF28, CREB1, DPYSL2,
SGK1, NR1D2, PTP4A3, JARID2, MCM2, KIF1B, AUTS2, KMT2C, IRS2, NUFIP2, MAP3K1, ADD3, ZNF281, ZNF140, CYFIP2, ENC1, MIER3, SATB1, ZNF507, ZNF627, ZNF527, ZNF134, ZNF611, GDF15, HHAT,
ATF3, THBS1, VAV3, RFX7, ENPP4, ZNF224, BTG2, CFLAR, TNIK, PDE7A, CPEB4, TAOK1, TUBB2A, PDCD4, ZNF480, MRTFA, CHEK2, SESN3, CYP1B1, ZNF121, ZNF415, EEIG2, JUN, BCAT1, DMD,
POPDC1, SESN1, DDIT3, ZSCAN12, OXR1, ZNF542P, ZNF626, ZNF470, ZNF644, IGF1R, MXI1, ZNF141, ZNF440, CD44, YOD1, VSIG2, EFNB2, NEDD4L, RNF138, ZNF557, DCAF16, ZNF814, RAB11FIP1, EFNA2, RCOR3,
LGALS13, GCLC, NEDD9, SRCAP, MYC, POLR2D, KANSL1L, ZNF146, LIFR, GCA, TRIM33, TRAF3, ID3, EVI5, OSER1, IFRD1, NEURL1, SRSF7, ZNF300, ZBED5, ZNF383, ATOSA, PPP1R16B, PDE4DIP
